GO term: S-methyl-5-thioadenosine phosphorylase activity
Species: Drosophila melanogaster
Database: Gene Ontology annotations
Description: Catalysis of the reaction: 5'-methylthioadenosine + phosphate = adenine + 5-methylthio-D-ribose 1-phosphate.
Identifier: GO:0017061
Synonyms: 5'-methylthioadenosine phosphorylase activity
Parent terms: is a purine-nucleoside phosphorylase activity
Aspect: molecular function
Evidence codes: IBA biological aspect of ancestor; IDA direct assay; IEA electronic annotation

Genes annotated directly (2):
- Mtap (Methylthioadenosine phosphorylase): enables, IDA PMID:6786932; IEA; IBA
- CG31115 (uncharacterized protein): enables, IEA; IBA
